Organism: Homo sapiens
Source: Harmonizome dataset Pathway Commons Protein-Protein Interactions
Set type: interacting protein
Association: protein-protein associations from low-throughput or high-throughput protein-protein interaction data
Measurement: association by data aggregation

Genes (64):
- MAPK14 (mitogen-activated protein kinase 14)
- SPHK1 (sphingosine kinase 1)
- CREBBP (CREB binding lysine acetyltransferase)
- IL12A (interleukin 12A)
- HLX (H2.0 like homeobox)
- PRKCH (protein kinase C eta)
- TRIM28 (tripartite motif containing 28)
- IL23A (interleukin 23 subunit alpha)
- IL18RAP (interleukin 18 receptor accessory protein)
- RRAS (RAS related)
- PTPRC (protein tyrosine phosphatase receptor type C)
- MAPK1 (mitogen-activated protein kinase 1)
- PRKD2 (protein kinase D2)
- HRAS (HRas proto-oncogene, GTPase)
- JAK1 (Janus kinase 1)
- PRKCE (protein kinase C epsilon)
- PIAS3 (protein inhibitor of activated STAT 3)
- IL27 (interleukin 27)
- AKT3 (AKT serine/threonine kinase 3)
- PRKCG (protein kinase C gamma)
- IL18R1 (interleukin 18 receptor 1)
- RELA (RELA proto-oncogene, NF-kB subunit)
- IL12B (interleukin 12B)
- AKT1 (AKT serine/threonine kinase 1)
- PIAS1 (protein inhibitor of activated STAT 1)
- NMI (N-myc and STAT interactor)
- ADRB2 (adrenoceptor beta 2)
- PRKCZ (protein kinase C zeta)
- IL12RB2 (interleukin 12 receptor subunit beta 2)
- PRKCQ (protein kinase C theta)
- IL6ST (interleukin 6 cytokine family signal transducer)
- IL23R (interleukin 23 receptor)
- STAT3 (signal transducer and activator of transcription 3)
- PRKD3 (protein kinase D3)
- RIPK2 (receptor interacting serine/threonine kinase 2)
- IL18 (interleukin 18)
- RRAS2 (RAS related 2)
- MAP2K6 (mitogen-activated protein kinase kinase 6)
- SPHK2 (sphingosine kinase 2)
- IL12RB1 (interleukin 12 receptor subunit beta 1)
- PRKD1 (protein kinase D1)
- TYK2 (tyrosine kinase 2)
- NRAS (NRAS proto-oncogene, GTPase)
- IL27RA (interleukin 27 receptor subunit alpha)
- AKT2 (AKT serine/threonine kinase 2)
- FHL1 (four and a half LIM domains 1)
- PRKCA (protein kinase C alpha)
- MAPK15 (mitogen-activated protein kinase 15)
- IFNGR1 (interferon gamma receptor 1)
- MAPK7 (mitogen-activated protein kinase 7)
- MAPK8 (mitogen-activated protein kinase 8)
- PIAS2 (protein inhibitor of activated STAT 2)
- MRAS (muscle RAS oncogene homolog)
- NFKB1 (nuclear factor kappa B subunit 1)
- MAPK3 (mitogen-activated protein kinase 3)
- ZNF467 (zinc finger protein 467)
- MAPK6 (mitogen-activated protein kinase 6)
- PRKCB (protein kinase C beta)
- JAK2 (Janus kinase 2)
- PRKCD (protein kinase C delta)
- PRKCI (protein kinase C iota)
- JAK3 (Janus kinase 3)
- EBI3 (Epstein-Barr virus induced 3)
- JUN (Jun proto-oncogene, AP-1 transcription factor subunit)

Gene set: STAT4
signal transducer and activator of transcription 4. The protein encoded by this gene is a member of the STAT family of transcription factors. In response to cytokines and growth factors, STAT family members are phosphorylated by the receptor associated kinases, and then form homo- or heterodimers that translocate to the cell nucleus where they act as transcription activators. This protein is essential for mediating responses to IL12 in lymphocytes, and regulating the differentiation of T helper cells. Mutations in this gene may be associated with systemic lupus erythematosus and rheumatoid arthritis. Alternate splicing results in multiple transcript variants that encode the same protein. [provided by RefSeq, Aug 2011] (NCBI Entrez Gene Database, 6775)
Link: http://www.ncbi.nlm.nih.gov/gene/6775
